Gene set: abnormal retinal ganglion layer morphology
Species: Mus musculus (genes given as human orthologs)
Database: Harmonizome dataset MPO Gene-Phenotype Associations
Description: any structural anomaly of the innermost nuclear layer of the retina, which contains neurons that project axons through the optic nerve to the brain (Mammalian Phenotype Ontology, MP_0005241)
Link: http://www.informatics.jax.org/searches/Phat.cgi?id=MP:0005241
Set type: phenotype
Association: gene-phenotype associations from phenotyping studies of knockout mice
Measurement: association by various assays depending on phenotype

Genes (76):
- ADRB2 (adrenoceptor beta 2)
- AIFM1 (apoptosis inducing factor mitochondria associated 1)
- ALCAM (activated leukocyte cell adhesion molecule)
- ASIC3 (acid sensing ion channel subunit 3)
- ASPA (aspartoacylase)
- ATOH7 (atonal bHLH transcription factor 7)
- BARHL2 (BarH like homeobox 2)
- BCAR3 (BCAR3 adaptor protein, NSP family member)
- BCL2 (BCL2 apoptosis regulator)
- BMP4 (bone morphogenetic protein 4)
- BMPR1B (bone morphogenetic protein receptor type 1B)
- CACNA1F (calcium voltage-gated channel subunit alpha1 F)
- CCND1 (cyclin D1)
- CDKN2A (cyclin dependent kinase inhibitor 2A)
- CLN3 (CLN3 lysosomal/endosomal transmembrane protein, battenin)
- COL4A1 (collagen type IV alpha 1 chain)
- DSCAM (DS cell adhesion molecule)
- DSCAML1 (DS cell adhesion molecule like 1)
- E2F1 (E2F transcription factor 1)
- FASLG (Fas ligand)
- FAT3 (FAT atypical cadherin 3)
- FKRP (fukutin related protein)
- FOXN4 (forkhead box N4)
- FST (follistatin)
- GAS1 (growth arrest specific 1)
- GDF11 (growth differentiation factor 11)
- GJD2 (gap junction protein delta 2)
- GUCY1A1 (guanylate cyclase 1 soluble subunit alpha 1)
- HR (HR lysine demethylase and nuclear receptor corepressor)
- HS2ST1 (heparan sulfate 2-O-sulfotransferase 1)
- HS6ST1 (heparan sulfate 6-O-sulfotransferase 1)
- INS (insulin)
- L1CAM (L1 cell adhesion molecule)
- LAMA1 (laminin subunit alpha 1)
- LARGE1 (LARGE xylosyl- and glucuronyltransferase 1)
- LGR4 (leucine rich repeat containing G protein-coupled receptor 4)
- LRP5 (LDL receptor related protein 5)
- MT-ND6 (mitochondrially encoded NADH dehydrogenase 6)
- NDP (norrin cystine knot growth factor NDP)
- NEUROD1 (neuronal differentiation 1)
- NGFR (nerve growth factor receptor)
- NR2E1 (nuclear receptor subfamily 2 group E member 1)
- NTRK2 (neurotrophic receptor tyrosine kinase 2)
- NTRK3 (neurotrophic receptor tyrosine kinase 3)
- OPA1 (OPA1 mitochondrial dynamin like GTPase)
- OPA3 (outer mitochondrial membrane lipid metabolism regulator OPA3)
- OPN4 (opsin 4)
- OTX2 (orthodenticle homeobox 2)
- PANX1 (pannexin 1)
- PAX2 (paired box 2)
- PAX6 (paired box 6)
- PDCD1 (programmed cell death 1)
- PLXNA4 (plexin A4)
- POMGNT1 (protein O-linked mannose N-acetylglucosaminyltransferase 1 (beta 1,2-))
- POU4F2 (POU class 4 homeobox 2)
- PRSS56 (serine protease 56)
- PTF1A (pancreas associated transcription factor 1a)
- PTPN13 (protein tyrosine phosphatase non-receptor type 13)
- PTPRF (protein tyrosine phosphatase receptor type F)
- PXDN (peroxidasin)
- RORB (RAR related orphan receptor B)
- RPL24 (ribosomal protein L24)
- SCRIB (scribble planar cell polarity protein)
- SEMA6A (semaphorin 6A)
- SERPINF1 (serpin family F member 1)
- SIX6 (SIX homeobox 6)
- SLC1A1 (solute carrier family 1 member 1)
- SLC1A3 (solute carrier family 1 member 3)
- SMOC1 (SPARC related modular calcium binding 1)
- SOD1 (superoxide dismutase 1)
- SORT1 (sortilin 1)
- TENM2 (teneurin transmembrane protein 2)
- TFAP2A (transcription factor AP-2 alpha)
- TRIM2 (tripartite motif containing 2)
- TYR (tyrosinase)
- VAX2 (ventral anterior homeobox 2)
